integral component of mitochondrial membrane
Homo sapiens, Harmonizome dataset COMPARTMENTS Curated Protein Localization Evidence Scores

The component of the mitochondrial membrane consisting of the gene products that have some part that penetrates at least one leaflet of the membrane bilayer. This component includes gene products that are buried in the bilayer with no exposure outside the bilayer. (Gene Ontology, GO_0032592)

Set type: cellular component
Association: protein-cellular component associations by integrating evidence from manual literature curation
Measurement: association by literature curation

Genes (37):
ABCB6, COA1, COA3, SLC8B1, MFF, BNIP3, DMPK, TMEM11, MUL1, ABCB10, MCUR1, MCUB, ETFDH, TMEM70, COX18, RHOT1, FIS1, FUNDC1, RHOT2, OXA1L, MICU1, SMDT1, MCU, GDAP1, L2HGDH,
PINK1, CPT1A, TIMM17A, TIMM17B, MGARP, TIMM23, TOMM40, BAK1, SYNJ2BP, ARMCX3, PPOX, BID
